Organism: Bos taurus
Source: Gene Ontology annotations
Aspect: molecular function
Further genes annotated only to more specific terms: 622
Evidence codes: IBA biological aspect of ancestor; IEA electronic annotation

Genes annotated directly (1):
- POMK (protein O-mannose kinase): enables, IBA; IEA

Genes annotated directly: enables, IEA (11):
- FGGY (FGGY carbohydrate kinase domain containing)
- GALK1 (galactokinase 1)
- GK2 (glycerol kinase 2)
- GK (glycerol kinase)
- PIK3C3 (phosphatidylinositol 3-kinase catalytic subunit type 3)
- G6PC1 (glucose-6-phosphatase catalytic subunit 1)
- ADPGK (ADP dependent glucokinase)
- FAM20B (FAM20B glycosaminoglycan xylosylkinase)
- GK5 (glycerol kinase 5)
- GALK2 (galactokinase 2)
- MOGAT1 (monoacylglycerol O-acyltransferase 1)

Shown not to apply (1):
- FAM20A (FAM20A golgi associated secretory pathway pseudokinase): enables, IBA

GO term: phosphotransferase activity, alcohol group as acceptor
Catalysis of the transfer of a phosphorus-containing group from one compound (donor) to an alcohol group (acceptor).
Identifier: GO:0016773
Parent terms: is a transferase activity, transferring phosphorus-containing groups
Child terms with annotated genes: tRNA 2'-phosphotransferase activity (1); NAD+ kinase activity (2); adenylylsulfate kinase activity (2); choline kinase activity (2); dephospho-CoA kinase activity (2); ATP-dependent diacylglycerol kinase activity (11); dolichol kinase activity (1); ethanolamine kinase activity (4); galactokinase activity (2); glycerol kinase activity (4); glycerone kinase activity (1); hexokinase activity (5); ketohexokinase activity (1); mevalonate kinase activity (1); pantothenate kinase activity (3); protein kinase activity (531); pyruvate kinase activity (2); ribokinase activity (1); D-xylulokinase activity (1); phosphofructokinase activity (7); pyridoxal kinase activity (1); sphingosine kinase activity (2); riboflavin kinase activity (1); glycerate kinase activity (1); N-acylmannosamine kinase activity (2); D-ribulokinase activity (1); nucleoside kinase activity (6); N-acetylgalactosamine kinase activity (1); ADP-specific glucokinase activity (1); gluconokinase activity (1); acylglycerol kinase activity (2); alkylglycerol kinase activity (2); glucosamine kinase activity (1); hydroxylysine kinase activity (1); nucleoside phosphotransferase activity (1); fucokinase activity (1); ribosylnicotinamide kinase activity (3); sedoheptulokinase activity (1); triokinase activity (1); polynucleotide 5'-hydroxyl-kinase activity (4); inositol tetrakisphosphate kinase activity (2); inositol trisphosphate kinase activity (5); phosphatidylinositol kinase activity (21); nicotinate riboside kinase activity (3); protein-ribulosamine 3-kinase activity (2); inositol pentakisphosphate kinase activity (1)
